ZKSCAN4 (zinc finger with KRAB and SCAN domains 4)
Homo sapiens, ChEA3 tissue library, osteoblast

Content: genes co-expressed with the factor in samples of this tissue

Co-expressed genes (300):
IFT70B, ATG16L1, ZNF14, ASB7, ZNF613, IST1, ZNF799, ZNF510, BBS12, ZBTB34, LMAN2L, ZNF304, ZNF17, FBXO38, CCNT1, AC092835.2, SLC25A12, ZNF420, ZNF852, NFRKB, EXOC8, ZNF551, ELF2, ZNF140, FBXO8,
ZSWIM3, ZNF615, CTNNA1, ZFP37, XPNPEP1, ZNF112, WDR11, ZNF134, MTMR3, RBM45, DHX8, LRSAM1, MIER3, ZBTB5, SNRK, ASTE1, ZSCAN23, EIF4ENIF1, ZNF34, SLC35A5, ZSCAN12, ASB8, GPATCH1, ZNF879, ZBED8L,
SLC71A1, MAPK14, ABHD17B, NUP133, ZNF671, ZBTB33, ZNF354C, FASTKD2, DCAF12, ZNF624, FBXW11, ZNF565, SMG8, PIK3R4, ZNF416, LYSMD1, MYNN, ZNF174, PIP4K2B, SIX4, TM9SF2, RNF139, MFAP3, ZNF322, COG2,
RSBN1, ZNF132, ZBTB49, KBTBD7, ZNF35, PSEN1, AMER1, ZMYM5, RANBP6, RP11-12J10.3, ZNF227, ZNF75D, ZNF658, RP11-213G2.3, NUDT13, PARS2, ZNF184, ZNF79, SETDB1, KRABD2, ELMO2, ZNF45, ZFTA, RP11-55J15.2, TP53INP1,
ZSCAN32, KCTD2, RRN3P2, FBXO42, H2AZP4, PARG, TMEM87A, GAB1, HMG20A, ZNF776, HEATR6, ZNF649, ZBTB14, HMCN1, KLHDC2, IFT70A, ZNF573, COG3, ARFGAP2, MCTS2, ZBTB6, TRIM68, KLHL9, ABCD3, RBSN,
ZNF136, LINS1, FBXL5, CAND1, STRIP1, SNX14, ZNF484, ZNF627, GTF3C3, ZBTB11, REV1, AASDH, SLC9A6, RALGAPA1, BTD, SMAD4, C3orf38, AFTPH, HBP1, DENND5A, WDR48, RBM12, ZNF436, TTC5, FSIP1,
TTC21B, UBR1, PROSER2, TEKTIP1, ZNF398, FSTL1, AHCYL2, MYLK4, FOXJ3, CAPN7, ITCH, ANKRD16, WRN, ZNF57, PRUNE1, ZSCAN21, GTF3C4, TRIM27, UBR4, TADA1, ZBTB26, MED23, ZBTB40, MYLIP, ZNF221,
PCNX1, ABCB7, DPY19L4, WBP1L, NRF1, ESYT2, TRIM13, CMTM4, ZNF792, ZXDB, TRAPPC9, RP11-295P9.13, DAPK1, ZNF491, IARS1, TSTD2, NCOA4, ARMC8, CLDN18, ZNF317, PIKFYVE, FBXO21, ZNF552, ZNF181, FLRT3,
TMBIM6, UBXN7, CATSPERE, TNKS2, CDS2, MBTPS1, VIPAS39, TRIM4, OR2C3, GLUD1, ABCA3, FRS2, ZNF24, KDM5B, NHEJ1, TRAF6, RP11-701H24.9, MFSD8, TRAPPC11, FBXO3, BAG5, KBTBD4, ZNF687, ZNF845, ZNF582,
OVGP1, WDR35, SPICE1, ZMYM2, ZNF678, STX17, EXOC2, FAN1, ZNF223, SSUH2, MKLN1, ZKSCAN8, ZNF592, RNF144B, ZBTB10, DPP8, TAS2R3, GID8, ZIK1, DHX32, MTFR1L, LRIG3, DENND11, JAM3, SEPSECS,
FPGT, MAPK1, COP1, UBXN4, CLIP4, ZNF81, ZNF607, ZNF324, FCHO2, RAF1, ZNF433, TESK2, ZNF182, PLCD4, CMTM6, NCKAP1, SLC22A16, UBR2, ZNF287, WLS, MEGF9, CRKL, ZNF623, CYP2A6, AKAP10,
ATAD1, PLAG1, RNF19A, LRRC37A17P, ANXA9, TMEM86A, ZNF836, ZNF12, VPS50, USP22, EIF2AK3, ZNF772, DENND4C, ANKRD49, SLC38A2, ATF6, NTN3, ZDHHC17, PYGO2, ZNF441, CTC1, ATXN7L3B, ZSCAN31, C14orf93, CYP2U1
